Gene list: nucleobase-containing compound biosynthetic process
Species: Homo sapiens
Database: Harmonizome dataset GO Biological Process Annotations 2015
Description: The chemical reactions and pathways resulting in the formation of nucleobases, nucleosides, nucleotides and nucleic acids. (Gene Ontology, GO_0034654)
Link: http://amigo.geneontology.org/amigo/term/GO:0034654
Set type: biological process

Genes (2771):
LIMD1, ZNF665, NSD3, BHLHA9, ZNF18, HMGN5, HELLS, MXD4, BACH2, MTERF4, USP21, HDAC10, HIP1, TERF2IP, PHRF1, SUB1, SEC14L2, ZNF850, ZNF749, GMPR, AFF3, ZNF512, RRM1, NFKB2, ZNF521,
EBF1, AKNA, ASCL3, ABRA, KLF13, ELOA2, FOXK1, ZNF251, TADA2A, ZBTB26, ADCY7, ATF6, ZNF34, ZNF486, DAXX, SARS2, ATAD2, VGLL3, ZNF283, LMX1B, YAP1, PLAGL2, RFXANK, UBC, MEOX2,
RHOXF1, SRFBP1, PRDM5, RPS15, ZNF777, SLC26A2, CAD, CBX8, ZNF677, SNRPE, AK3, FSTL3, UBE2D3, PERM1, KLF1, ING5, ZBTB25, ZIC3, EBF3, ESX1, ZNF395, QTRT1, IMPDH1, ARID5A, INO80D,
MED27, ZNF530, VPS72, ADCY10, POU2F1, GTF2H1, SP1, SFSWAP, ZNF875, NKX6-1, ZFHX3, ZNF48, LMX1A, ZBTB48, DDX54, ADK, HOXA2, ZNF552, ADCY9, KDM4B, ZNF75D, ZNF414, ZNF844, SMARCD2, GFI1,
ZNF518B, NKX2-8, SUPT4H1, MYOD1, ZNF750, RPL31, SP2, ZNF586, ETS2, PROX1, POU5F1B, ZNF541, POLRMT, NELFCD, HOXD8, SLBP, TAF1A, MECOM, HINFP, ZNF471, EGR3, ZNF275, SCMH1, MNX1, NME9,
RPS18, RPL23A, COMMD1, TWIST1, CRY1, SP4, ZNF625, TRAF7, SIX4, SMURF2, ZFP30, RPL11, GSX1, ZNF684, CDK8, ZNF584, TDG, COL4A2, KLF9, LHX6, ATXN3L, STAT2, ZNF236, PPP1R13L, CAVIN4,
OLIG2, RIOX1, HOXA9, EEF1D, MAFF, NCOR2, TAF13, RNGTT, MED29, ZNF653, NACA, PANK1, MCRS1, POLM, ZNF517, MYOCD, EREG, MMS19, TSPYL2, ZNF135, TBX19, BACH1, RPS11, LSM10, PHF21A,
UBB, ZNF556, SKOR2, ZNF354A, HOXB5, POU4F1, CALCRL, CREBL2, ZNF260, RPS23, ADCY4, KDM4A, CLP1, HSPA8, ZNF566, THAP11, TRIM28, PHF19, ZNF444, RPAP1, ARID3B, TAF2, RPLP1, HIF1AN, NR5A2,
POLB, YY2, POLR3G, ELOA3BP, ZFP69, HDAC2, NMNAT2, RPL23, DACH2, UNCX, ADA, ZSCAN10, RPS4Y1, SAP130, CCNT2, ATP5MF, TFE3, FOXP4, RB1CC1, RPL38, HDAC7, MESP2, CEBPZ, SMYD1, TRAPPC2,
RGS12, NCBP2, SMARCB1, ZNF121, POLR1B, MED21, KMT5B, TFB2M, TCERG1, ZNF596, ESRRG, ATXN7, ATF7, ERBB4, SIN3B, EGR2, CDK9, DDX3X, ZNF689, ZNF658, ASCL2, ZNF675, NPAS4, ATP5F1B, HOXA5,
FLAD1, ZNF138, SOX10, ZNF536, ZNF343, ZNF518A, AFMID, ZNF587, GABPA, COMMD7, ZNF91, PARP15, FOXL1, FOS, ZNF816, LRRFIP1, TWNK, ZNF585B, YBX3, CREBBP, ETV5, NFE2L2, DDX1, ZNF488, ZNF225,
ALKBH4, POU4F2, KAT7, RXRG, CHCHD3, SYCP1, PANK2, TCEA3, ZNF396, RFX5, ZKSCAN4, ZIC2, ONECUT1, ZNF613, NR1D1, E2F5, ASCC1, GMPS, TYMP, SARNP, BNC2, TCF4, ZNF641, EID2, SNRPD3,
ZC3H8, IRF2BP1, ASH1L, PAX8, ZMYND11, HIPK1, HIRA, PTPN14, ELK4, RFX2, HNF1A, FOXS1, TCFL5, CMPK1, HIPK3, NR0B1, HES1, SIM1, NR0B2, MLF1, ZNF791, ZNF132, PRDM6, ZBTB38, ING3,
IKBKG, ADSL, ZNF141, VEZF1, ZNF703, NUP42, RPL18, ZNF558, HBP1, NMI, BRD9, TCEAL7, COPS2, SRSF5, ZNF841, ETV3, MED6, MYCBP, LHX3, PMM2, TLE1, MYBL1, ZNF35, EOMES, POLH,
ESRRA, ZNF200, TBPL2, CDC40, HIVEP1, POLE2, ZMIZ1, YLPM1, FAM120B, ZNF469, RPL30, RNF111, ZFP41, HNRNPDL, BRD7, SKIC8, GTF2H4, ZBTB32, POU6F1, ZNF485, TNIP2, ZNF213, ZNF33A, MXD1, RAX2,
NR4A3, DMRT1, ZNF845, ZNF611, THRSP, ZNF174, LTF, BRF1, CNOT3, MTA1, FOXR2, ZBTB37, ZNF524, NEUROG2, CCNK, ZNF573, ZNF563, RPL4, CCND1, RBPJL, GFI1B, ZBTB16, ZNF140, ID4, SNRPF,
RPL7, THOC1, TCF12, BAZ1A, SNAI2, ZNF296, NR5A1, GTF2A1, ZNF99, PTGER3, ZNF705A, GATA1, TRPS1, ONECUT2, NR4A2, LHX1, CHD3, BATF2, ZNF124, TAL2, SATB2, NFATC3, GATAD2B, ADNP2, RPL41,
RPS13, HMX3, SSRP1, TRIP6, NAPRT, LBX1, FOXI1, TLE3, YBX1, MAML3, NEUROD4, PKNOX1, PTH, ZNF578, FOXD4, JMJD6, NME4, MYCBP2, ATP6V0A1, UCHL5, ZNF808, TAF11, RUNX2, SETD3, HEXIM1,
CIC, NPM3, TMF1, ZNF737, PNRC2, HIPK2, PKN2, RPL36A, ZNF426, AEBP2, KAT6A, SALL2, RXRA, ZNF320, GCM1, NFIC, MGA, CEBPD, SMARCD3, ZNF26, DPPA4, HOXD11, MBD2, ZNF761, RPS15A,
ZNF606, HSF1, ZNF233, TAF1L, POLR2E, CHD1, SGF29, ZBTB8B, HDAC11, GTF2I, UGDH, PRKAA1, CHD9, SRRM1, PBX4, ZHX2, SLC35B2, TFAP2B, GSX2, HDAC1, ERBB2, FOXA1, PHTF1, ZNF143, SOX15,
ZNF655, ZBTB2, SMARCA1, DPF1, RFX8, SIX1, TFPT, ZNF599, PHF1, TAF1D, FOXD4L4, NCOA2, ZBTB1, FOXR1, HEY1, ZNF222, ZNF383, HOXA7, INO80B, DYNLL1, ZBTB34, ANP32A, NPAS1, ASXL3, CNOT10,
SMAD1, DAPK3, KDM2B, ZNF576, ZNF784, GPBP1, ZNF594, LRPPRC, PER2, MEF2C, ZNF713, RPLP0, SAP18, SPOCD1, ZNF441, ZGPAT, PPARGC1A, SOX5, CNOT1, ZNF786, ARNT2, CARF, PNP, NME3, LCORL,
ZBTB18, ZNF322, LIG1, UBP1, SP7, NUP37, MITF, ZNF248, ZNF483, SOX11, MAPK11, RPL36, KDM1B, PIR, ATG7, L3MBTL1, TCEAL5, HTATSF1, SNAPC5, SLC26A1, NCOA1, ZNF133, ADORA2A, ZBED6, CHRAC1,
HABP4, PABPN1, NOBOX, MED14, POLR1E, MAZ, MYBBP1A, NUP58, GTF3C3, ZNF491, PEG3, ST18, TRIM37, ZNF627, POLK, CIRSR, PRDM14, CNOT2, NEUROG1, PAX1, RUVBL1, HOXA1, SUZ12, E4F1, MAF,
CEBPB, HES4, HAAO, FOXN4, SOX18, KLHL31, RFC3, TENM1, SPRTN, RFX6, NSD1, CHD4, DIDO1, CIPC, BTG2, NUP43, GTF2IRD2B, SP6, ZNF410, BAZ2A, PHF12, GFPT2, RPS16, ZNF37A, NELFE,
NME5, ENO1, POLG2, CIDEA, ATP5MC3, ATP5MGL, BPTF, ZBTB35, NRIP1, ZNF473, SNAPC2, TBL1XR1, NUP214, GLIS2, TFAM, GMDS, GBX1, ATMIN, ZNF80, URI1, HOXB7, FOXD3, ZNF398, ZBTB5, NUP93,
NFYA, CREB3L2, MYOG, HOXB2, SPIN1, RPL35A, PTTG1, ATP5PO, FOXI3, TAF4, EP300, ZNF829, EYA1, LPXN, HINT1, SMAD4, KAT2A, ZNF419, LYL1, ZNF20, ZNF688, CSNK2A2, TBX3, ASPDH, TCP10L,
ZNF571, UBE2L3, TAAR1, PADI4, ZNF211, DEK, POLD2, MYBL2, TLE5, PRMT5, YY1, BDP1, PROX2, DNMT1, ZFP28, ZNF345, RNF4, SETD1A, DDX5, NONO, KDM7A, GTF2E1, MOV10, EPC2, ZBTB41,
MYPOP, WTIP, ZFP37, PHOX2A, ZFP3, KMT2E, IRF5, BHLHE22, ANG, ELF5, MYT1, UXT, ZSCAN32, TCEAL1, PAXIP1, NKX2-3, SETD7, TOX2, MLLT10, ZNF580, RARA, SOX12, ZNF148, PHF11, C5AR1,
ZNF81, RNF10, TBXT, GTF3A, POLR3H, UCKL1, ARID1A, RAE1, ZNF730, SMYD2, PSTK, ZNF484, CREB3L3, HDGF, ZNF891, UPRT, MNAT1, HSF5, HELZ2, ELOB, TERT, FOXG1, GUCY1B1, RARB, ARGFX,
HOXA10, ATXN3, SAP30L, DHX38, ZNF628, ZNF24, CNBP, ZNF639, TGFB1I1, ATOH1, BCAS3, ZNF446, NFYC, SUV39H2, RPL28, NHLH1, ZNF492, ZKSCAN2, TK1, CCNL2, AR, CNOT7, ARGLU1, BRDT, ZNF93,
MBD3L1, ZNF70, LEF1, POLN, ZBTB45, MED4, NCOA3, RPS12, NOL11, ZFP57, ZNF286A, RPL18A, HTR2C, REL, MYT1L, SLC2A4RG, RLIM, ZBTB7A, ERCC6, PBX2, PGR, NPPA, NAB1, ARRB2, PATZ1,
RRAGC, POLR2J, SUPT7L, SRSF4, FOXE3, ZBTB4, NDUFA10, NEUROD6, FOXJ1, SPATA24, ELF2, KLF11, DMBX1, RBL2, ZNF503, ZNF391, MIDEAS, NMRK1, SMARCC1, GUCY2C, TAF1, ZNF335, ZNF136, ZNF14, FOXN2,
ZNF316, PHOX2B, RBBP4, AEBP1, PAPOLB, BTK, LHX4, PRDM4, ZNF470, NSD2, SMAD6, FLII, SRSF9, DEPDC1, HACE1, ZBTB22, ZNF45, TADA3, KMT5C, PCGF3, GUCA2B, NAA15, MED25, NFATC1, CHD6,
PKLR, ZNF646, KDM8, POLA1, CTPS2, EBF2, EIF2AK2, UIMC1, ZNF561, KAT2B, EBF4, IL16, TRIM24, E2F3, HEYL, SREBF1, MAT1A, NR1H2, KDM4D, ZNF790, IRF1, HOXD10, FOXM1, AHRR, VSX1,
HMGA2, DCANP1, SOX6, ZNF197, SOHLH1, ESRRB, FUBP3, ATP5F1A, DMRTB1, TENT4B, DMAC2L, EFCAB6, IL33, MAT2A, FOXN1, ZNF454, ZNF169, EPAS1, MBD3L3, TLX2, RIOX2, SRSF6, FRYL, RPL34, GRHL3,
ZNF813, ZNF230, ZNF519, KDM4E, RBL1, USP22, ID3, ZNF701, NOTO, ZNF23, CHD8, SMAD7, PLAGL1, SARS1, ETV6, MAPDA, PA2G4, CREBRF, ZNF417, LIF, BRD2, EGR4, RAX, MEAF6, VPS25,
HOXB13, BAHD1, ZNF528, RASL11A, DUT, USF2, PER3, CDCA7, HOXC10, VIPAS39, ZNF286B, CHAF1B, MAGOH, RPL15, FOXJ2, WAC, HOXB3, RPS8, RNPS1, ATF1, RPL32, GCFC2, BCL9L, ELP5, PBX1,
ELOF1, HOXB8, NPPB, ZNF546, TGS1, CAMTA1, KLF7, CSNK2A1, ELF1, ZNF277, DMTF1, ZBTB20, RFX4, GATAD2A, BRF2, SHOX, TRERF1, NLK, STAT6, PQBP1, SP8, MAML2, NFIA, ATP5F1C, TSC22D4,
RPS3, ITGB3BP, RNASEH1, SKI, NCOA4, ZNF669, MYB, CBFB, FOXP1, KMT2C, ACACA, ZNF443, TFAP2C, ZNF605, ZNF429, MEIS1, MIER1, TEAD4, ZNF721, TCEAL4, ZNF581, PRIMPOL, ZNF280B, TP53INP2, AMPD2,
ADA2, NFE2L3, KLF5, KMT2D, ZNF550, GTF2B, BCL11A, PAPOLA, ATP5PD, ZNF823, SOX13, SURF1, ATF4, RSF1, ERG, IRF2BP2, ARID3C, ZNF423, LEO1, SALL1, IKZF3, ZNF793, ATP5F1D, PPRC1, NAB2,
NFE4, ZNF22, RPL3, NUP160, ZNF451, GABPB2, SRA1, NR1I3, TP63, ZBTB17, CBX7, GMPR2, E2F4, ELL, GATA5, YBX2, ZNF205, TRIP13, NKX2-1, ZFHX4, NHLH2, MTERF2, BARX2, CUX2, SOX3,
MSX2, PRMT7, NFRKB, CSTF2, JARID2, SP9, GMPPA, DNAJC2, GLIS1, BCLAF1, NAMPT, EPC1, ZNF507, EID2B, CITED2, ARID4A, PRIM2, TBX6, ZNF560, ERCC2, TLE2, MLXIPL, NKX3-2, RPS25, UBA52,
PFAS, RIPPLY1, PRDM12, JUNB, POU3F1, MIER3, RXRB, MAMLD1, CRTC3, ZNF772, CITED1, ZNF746, REV1, RRM2, ZNF583, NUDT21, NRBP1, TEAD2, ZFY, RUVBL2, ID1, RPL7A, SUPT3H, FOXA2, RO60,
ZNF268, HOXA6, FEZF2, HMG20B, SIRT1, PRPS1, PITX2, TRIM27, ZNF227, NR2C2, SRF, COMMD6, HOXA4, CNOT11, NKRF, CDX4, ZNF112, CCDC59, SLC25A13, ZNF582, SNF8, POU6F2, ZNF181, ZNF184, ZNF638,
NUP98, COMMD3, CREM, ZNF496, ZNF714, ASF1A, MED13, NELFB, ZFP2, GMEB1, MED26, COASY, GMEB2, CENPF, FOXO3, ZFAT, ZNF264, SNRPG, ZNF846, PHF6, CNOT6, ZNF510, PCGF6, SIRT2, UPF3B,
KLF16, ZNF253, RPS27A, RBBP5, TCEANC2, ZNF792, ZNF404, ZSCAN9, ZNF549, SPEN, NFE2, GTF2A2, ATG16L2, RTRAF, ZFHX2, CREB3L4, MRPL12, ZNF837, PAPSS1, SLC35B3, ETV1, VOPP1, IKZF5, ZNF157, ZNF672,
STAT4, NEUROD1, ZNF341, DEDD2, RCOR3, COMMD5, LIG4, JADE1, HMX1, SRSF2, PRDM9, ASH2L, NUP85, GUK1, TRNP1, ZNF256, NR1H3, PUF60, ZNF610, SUPT16H, HES6, RCOR2, ABT1, LPIN1, POLQ,
EGR1, ASXL1, NEXMIF, PRKCB, ZBTB21, TSHZ3, TP53, CRTC2, PAICS, LCOR, TXLNG, TLE4, MPHOSPH8, RAMP2, ICE2, HES5, TFDP1, ZBTB14, FOXF1, ZZZ3, ADM, SALL3, RIPPLY3, ZSCAN30, POLR2M,
ZBTB3, ZNF727, TCF7, REST, MAMSTR, ZNF548, PCF11, ZNF274, ZBTB44, PRPSAP1, PRMT6, ZNF32, RPL37, BRWD1, TCF15, ZNF674, INSM2, SCRT2, RUNX1T1, COMMD10, POLR1D, CIDEC, ZNF155, ADCY2, BRMS1,
CNOT6L, E2F6, ZNF234, YAF2, POLA2, KAT5, IRF8, MACC1, ZNF362, ZNF432, KDM5B, HNF1B, RPL10A, IRF3, MBD3, VCP, ZNF416, NFIL3, NFAT5, MED10, SPIB, CBFA2T3, MTAP, KLF12, VGLL2,
IRAK1BP1, NMNAT1, HOXB9, KDM3A, ZNF735, RBM15B, ATF7IP, MORF4L1, RPS7, ZNF692, ZNF526, RPL5, YY1AP1, NPPC, SALL4, POLD3, POLR3A, CAND2, NOCT, BCL3, TAF5L, RPS17, POU2F3, BARX1, LPIN2,
TAF1B, ZNF711, MCIDAS, ZNF215, BCORL1, GART, USP16, TFCP2L1, PANK3, NCOA6, ERF, ZNF593, TTF2, AK8, POLD1, RPS20, ZSCAN18, POLR2L, ZGLP1, ZSCAN29, ACTR5, FOXD4L5, ZNF266, PBRM1, MED18,
RANBP2, LBH, CREB3, AKIRIN2, ZNF276, DCAKD, CEBPG, MXI1, ATXN1L, JUN, CDC5L, CHCHD10, TEAD1, SCML4, POLR2G, BZW1, ZSCAN2, ZNF479, ZNF418, ECD, MESP1, PPCS, PRDM16, ZNF668, ATP6V0A2,
ACTR8, ZNF287, POLE, TRIM29, ZBTB49, GTF2F2, PML, SNAPC3, RRN3, PIAS1, MAX, MED30, MED24, HOXD13, HES3, ZNF74, DCTD, RPSA, RBM8A, ZNF280D, TBX20, AK2, ZNF502, TCF24, ZNF630,
DUX4L4, KLF10, ATF7IP2, RING1, MAD2L2, ID2, GUCY1A2, PMM1, KHDRBS3, ATF5, CDC73, OVOL1, TAL1, ZNF681, RPS28, BRMS1L, PHF20, CDYL, ENY2, ESR2, NME1, TEF, DPRX, SP100, CSRNP3,
ELP2, KAT6B, PPARG, ZNF175, KANK2, MEOX1, RPL37A, SEH1L, JDP2, DGUOK, ING2, BHLHE40, PLAG1, BHLHE23, HPRT1, NKX2-2, NUP54, SEPSECS, TSHZ2, ZNF660, CSTF3, FEV, NME6, MRTFB, TCF7L2,
ZBTB46, ELF4, WRNIP1, SCML2, HOXC13, ZNF331, ZNF812P, SOX8, ZFP1, ZNF662, KDM2A, NOTCH4, TFAP2A, MTPAP, CREBZF, PRDM10, TCEANC, MRGBP, DPF3, MLLT3, RPS21, EED, BBX, TCEAL3, ZNF623,
NPAS2, LHX5, SRCAP, ZNF69, PSMC5, SREBF2, NR6A1, KLF17, PCGF2, POLR3C, RPS6, RNF2, CXXC1, HIF1A, RORA, PIAS3, HR, BMPR2, TOX3, GCM2, GPBP1L1, ZNF710, TEFM, HOXD1, DCAF1,
TXN, ZNF318, SCYL1, BTF3, MYNN, ZNF529, ZNF680, ZNF700, ZIK1, MECP2, TGIF2LX, GTF2IRD1, SRSF11, CPSF1, ZNF527, CRY2, ATRX, NKX2-5, TRIM22, FAM170A, STAT5B, ELOC, ZNF667, MYEF2, HIVEP2,
ATIC, DHFR, BMAL2, DPYD, GTF3C1, IRF7, RYBP, DTL, TAF5, SETDB1, ADNP, HNF4A, NOC2L, TAF12, RNMT, SCRT1, GATA6, NKX6-3, THRB, ZNF821, RPS2, ZNF17, ZNF682, ZNF480, PELP1,
DENND4A, CTNND1, ZNF467, ME1, BATF3, ZNF540, PPCDC, RREB1, ZNF543, ZNF98, PCLAF, FIGLA, WASL, HDGFL2, DRGX, ZNF648, UCK2, TAF1C, LIN52, ZBTB7B, NIPSNAP2, ZNF273, ZNF79, ZSCAN4, DMRTC2,
ARX, MED22, HOXC5, PTF1A, PPARD, ZSCAN23, PNRC1, ZNF597, GNPNAT1, HSF2, TSHZ1, ZNF217, CBX4, PHB1, NUP62, RPS3A, CHMP1A, CRX, NR2F1, ZNF577, TCF7L1, ZNF780A, ZNF319, RELA, UMPS,
LDHC, KDM1A, LITAF, HAND2, ZEB2, ZNF619, IRF9, NPR2, RBM39, NEUROG3, HOXC4, HLX, QTRT2, MAT2B, MAPK14, WRN, FOXB2, ZNF189, PAX4, SLC35D1, ZNF544, NR3C1, ZNF468, E2F8, SETD2,
SMARCC2, STOML2, FOXJ3, TRIB3, PRPSAP2, XRN2, POLR2F, ZNF347, RB1, ZEB1, RERE, NAT14, SCAND1, ACACB, NEDD4L, ZNF267, USF1, RFX3, OLIG1, ALX4, ZNF683, ZMYND15, SAFB2, CPSF3, AMPD3,
MED12, THAP1, BHLHE41, ZNF300, CALCOCO1, SLC25A33, CRTC1, FOXC2, RPS24, ABLIM3, FOXD2, E2F7, LHX2, HCFC1, AGO2, ZNF570, TRIP11, MAK, SIRT7, SCML1, ZNF697, SCAI, ZXDC, ZNF100, CEBPE,
SETX, NR1H4, VDR, ZNF490, ZNF775, HEY2, NOTCH2, ZBTB42, NPR1, LIG3, ZBTB12, NKX3-1, ZNF28, ZIC1, SSX3, SUPT6H, TAF7, RTF1, ZNF229, MTERF1, MTHFD1, SP3, PGM3, PWP1, NCOA7,
RPS5, INO80C, RPAP2, TBX1, STAT1, ZNF281, INO80E, CTNNB1, KLF4, BCOR, CREB1, ATF6B, ZNF324, ISX, PARP14, DRG1, EID3, LMO2, LHX8, ATN1, IRX3, REV3L, ARID4B, NUP210, UBTF,
MED28, ETS1, GTF2F1, BNC1, TXK, ZNF182, RPL26L1, ZNF554, ZNF707, ZNF33B, GATA3, DVL2, SSX5, HES7, APRT, FOXD1, PRR13, ZHX1, RPS27, ALX1, TAF10, PTMA, ZNF165, ZNF785, DLX5,
EMSY, TRIP4, POLI, ZFPM1, LMO3, ZNF114, EYA3, NDN, ZNF607, OVOL3, ZIM3, MTF1, LSM11, PRDM2, MTHFD2L, ELP4, MEF2D, RPL9, NT5E, ZNF134, ADIRF, ASCC2, TADA1, ZBTB43, RPL12,
TIMELESS, NADK, MAFG, GFPT1, DHODH, RELB, FOXF2, MYC, FOXB1, PKN1, ZNF652, CHTOP, NFKBIB, MEN1, CC2D1B, KLF3, IRF2, TTLL5, SOX14, EHF, IWS1, DNTT, MKX, ELOA3DP, ATF3,
SFMBT1, LMO4, FOXO4, ESF1, HMGA1, SOX2, GATA4, RBPMS, CUX1, E2F1, ZNF420, AMD1, ZNF671, CTBP2, ZNF284, RP2, ITGB1BP1, DDX21, ZNF592, ZNF442, RPL10, ZNF302, TFDP3, ZNF567, ZNF862,
PRDM13, MED17, ZNF208, PRKAA2, CDKN2B, UXS1, WWC1, MLXIP, ADCY6, ZBTB24, PAPSS2, FOXD4L3, XBP1, HNRNPD, ZNF101, ZNF160, ZNF7, NUP50, GLIS3, ZNF511, ZNF493, ZNF431, HOXA11, ATXN1, SNAPC1,
COMMD4, NRF1, MAP2K6, ZNF77, PPAT, ZNF350, RPL6, MT-ATP8, ZHX3, ZNF263, PHTF2, COPS5, IRF6, ZNF438, ADSS2, RBPJ, ZSCAN22, NR1I2, PHF8, HOXD9, POLL, ATF2, BCL11B, HOXA3, ZFP92,
BAZ1B, HAND1, ICE1, CSRNP1, AK7, HMX2, NCOA5, RPL35, TCF19, ACTL6A, PAX5, POU1F1, FOSL2, ARNT, KLF15, ZSCAN5A, MLLT1, MAGEA1, BANP, POLR2A, TGIF1, SAFB, SOX9, HDAC4, ZNF239,
HESX1, CHD2, TFEB, FHL2, RPL13, CTPS1, DCK, RPL27, NUP153, CDX2, CITED4, ELP3, DPF2, ZNF224, AGO1, ZNF676, ZNF439, KDM5C, FLNA, NFIX, HNF4G, CHURC1, PITX3, EID1, FOXE1,
HOXC12, POLG, SCAF1, NR4A1, IMPDH2, MSC, POU3F4, ZNF329, MED19, GTF3C5, SMARCA2, BARHL2, ZNF771, GFUS, MDFIC, ASF1B, SIM2, CCNH, POLR2K, TBX21, HDAC5, ZNF774, TCEAL8, RPL29, THRA,
ZFP82, MAP3K7, NCOR1, ZNF292, NR2E1, ZNF585A, ZNF773, ELK1, HLF, TP53INP1, RPS10, ZNF621, AK1, TP73, CIART, SOX30, FLI1, ZNF836, ZNF19, NFX1, TP53BP1, POLR3K, ZNF782, VGLL1, STAT3,
MIER2, HOXD4, FERD3L, CC2D1A, ATP6V0A4, ZBTB10, PHF3, ZNF16, RNASEK, RRM2B, HOXC6, LOXL2, CCNT1, BCL6, UTF1, MTERF3, HNRNPK, RBMX, OVOL2, SPZ1, AHR, NACC1, TAF6, MED23, TGIF2LY,
TOPORS, NKAP, UPP1, HDAC8, ZNF142, MNT, ERN1, TXNIP, SMAD2, TEAD3, SETD1B, TRRAP, TBX2, ATOH7, SP110, AK5, ZNF644, PAX6, EAF2, ADCY5, KHSRP, ACTL6B, MEF2A, GBX2, MBD1,
ZNF84, PURA, SRSF1, FOXN3, ZNF367, CLOCK, L3MBTL2, MEIS2, PRDM15, ZNF789, MED16, ADCY8, ABLIM2, RPL26, DEAF1, BATF, GZF1, DDX17, MAPK1, BRPF1, ZNF282, DPPA2, RCBTB1, ZNF221, CASP8AP2,
LDB1, CDK7, CHD5, ALYREF, PITX1, ZNF718, ZNF92, NR3C2, DTX1, TBL1X, GUCY2D, HSF2BP, ZFPM2, SLC30A9, AIRE, KCTD1, NUP35, NR2F2, U2AF2, ZNF83, RARG, ZNF670, CHD7, ZNF620, DBP,
POLR3B, FOXP3, PRAME, TFAP4, GTF2A1L, SMAD9, ELP6, POLR2B, DPY30, KANK1, HOXB1, SERTAD1, PIAS4, ZNF76, PAX2, BIRC5, TENT4A, NFKB1, POLR2H, QPRT, MED31, KLF6, POLR3F, GRHL1, TFAP2D,
GATA2, NFATC2, CIITA, ZNF445, POU2F2, POLR3D, ELF3, TK2, MAFK, XRCC6, SAMD4B, CBX6, AMPD1, PHF10, VAX2, UCK1, BAZ2B, ZNF615, HIC2, SPATA22, UCN2, IFT57, ZNF501, KYNU, MAPK3,
SMARCA4, KMT2A, MED8, TBX5, SKOR1, ASCL1, ELP1, CPSF2, GTF2E2, GTF3C2, IGHMBP2, DRAP1, L3MBTL4, ZNF579, IKZF4, MT-ATP6, MAFA, ZNF257, COPRS, ESR1, PHB2, HELB, C1QBP, DR1, ZNF629,
IFI16, SRY, ZNF709, RPS4X, ATP5PF, LBX2, RBBP7, MNDA, SIN3A, ZNF654, ZKSCAN5, ZNF716, PRIM1, SOX17, E2F2, TCF21, SFPQ, L3MBTL3, NRL, ZFP64, PER1, FGFR1, SUPT5H, ARRB1, ATG5,
ZNF85, ZNF90, ZNF765, NR2C1, MED20, TFEC, UHRF1, IVNS1ABP, SATB1, ADCY1, HIF3A, RPL3L, GUCY1A1, THRAP3, GTF2H5, RFC1, ZNF516, ZNF433, ZNF202, FASLG, GTF2H3, CDA, SAP30, SNRPB, ZNF382,
PRDM1, CCN2, BARHL1, ELL2, FOXD4L6, HOXD3, ZNF555, DMRT3, FOXO1, DHFR2, RRP8, ZNF532, ETV2, AFF4, SLIRP, TTF1, ZNF462, HOXB6, SPDEF, TAF3, SUV39H1, COMMD8, CAVIN1, ZFP62, FOXI2,
ZNF408, NADSYN1, SSX1, ARID5B, PAX3, PCBD1, ZNF497, DMAP1, POLD4, ADRM1, DDN, APBB1, ERN2, C1D, ZBTB40, ZIM2, SIX5, MAFB, NUP155, TBX15, SNW1, ZNF705D, MED12L, ACOT7, COMMD9,
ZNF449, CBX2, ZNF425, ZNF460, SRSF3, SOX1, RPL19, KAT8, PDX1, PSPC1, ZNF117, ARID1B, TCEAL2, ZNF154, SLTM, ZNF764, ZSCAN16, NFXL1, ATOH8, TSC22D1, BRD8, POLE4, NOTCH1, POU3F3, NFIB,
HTR2B, POLR1C, PPARGC1B, GARS1, ETV7, ZNF394, PURB, JAZF1, TCEA2, POU3F2, KMT5A, KARS1, ATP5MC2, PRPS2, STAT5A, FAAP20, MYF5, FUBP1, NMNAT3, DNTTIP1, TAF6L, NUP133, ZNF407, ZNF354C, ZNF514,
MBTD1, ZNF778, PTOV1, RPL21, ZNF766, CDKN2D, ARID2, MZF1, SERPINE1, ZNF2, ZNF618, SKIL, ACAD8, HDAC3, CARM1, HIC1, RPL14, ZNF223, ZNF214, ZNF366, CSTF1, SAP30BP, ZNF557, MPI, GABPB1,
KHDRBS2, TFCP2, FOXL2, PAX7, MSX1, APEX1, ZNF384, ZNF254, TBPL1, ZNF280C, MAP3K9, AJUBA, ZBTB8A, PDPK1, USP9X, FOXQ1, RPS29, PCGF1, ZBTB6, GTF3C6, TFAP2E, KDM5A, DMRT2, HOXC8, PAXBP1,
MAML1, ZNF12, ZNF250, TAF8, ATP5PB, ZSCAN20, ZNF562, ZNF75A, DVL1, PSIP1, ZNF512B, KHDRBS1, HOPX, ELL3, GLI3, ZNF574, ZSCAN1, ZNF397, VGLL4, SPIC, ALDOA, MAF1, ZNF41, WDR5, ZKSCAN8,
ATG16L1, GLI2, FOXC1, MED1, NACC2, FOSB, ZNF708, ZNF57, NRIP2, ENTPD8, GLI1, ZNF285, ZNF334, ZNF500, MED13L, HLTF, ONECUT3, HOXA13, NUP205, MED9, PCNA, ZNF736, NIFK, CBX3, KLF8,
MCTS1, ZNF699, ZNF354B, RPL22, ZNF107, VPS36, POLR1H, ZFP42, NR2F6, NEUROD2, OTP, ZBTB33, PPP1R10, JMJD1C, CRCP, PRKN, NME8, IKZF2, NMRK2, DUX1, TCEA1, UBE2D1, PPP5C, MAPK12, TBP,
PANK4, VSX2, GTF2IRD2, PPM1A, HEXIM2, CSRNP2, ZFP90, ZNF705G, MED7, SERTAD2, ZNF219, ZNF513, ZNF430, TRIM33, RUNX1, RLF, ZNF385A, ASCL4, ZNF575, NFKBIZ, TGFB1, ZNF71, ZXDB, CGGBP1, DDIT3,
ZBTB39, PREB, ZNF440, ATP5MC1, ZMYM2, HMG20A, ZNF569, ZNF776, ZNF226, RPL8, VAX1, ZKSCAN7, ZNF781, SAP25, ZSCAN5B, ATP5F1E, ZFP69B, TAF9, TET1, ZNF805, POLR1F, NFE2L1, RPL13A, AQP1, HOMEZ,
TAF4B, KDM4C, ZNF614, WT1, HOXB4, SND1, EYA2, TMEM18, FOSL1, ZNF10, PPP1R1B, ZNF358, CTCF, MRTFA, ZNF600, ZNF311, ZNF865, ZNF883, HDAC9, EDRF1, POU5F1, DUXA, ZNF324B, ZNF30, ZNF25,
ZNF729, SPI1, ZNF232, NKX2-6, EZH2, HIVEP3, PAWR, ZNF326, RPL27A, RUNX3, FOXD4L1, ZNF768, CTNND2, CTBP1, EDF1, POLR1G, NADK2, SS18, ZNF687, NUPR1, ZSCAN31, EWSR1, WWTR1, UTP4, TBL1Y,
POLR2C, TCF3, BMAL1, ZKSCAN3, SMAD5, TBX18, ZNF800, NFATC4, ZSCAN21, AAAS, KMO, ZNF534, ZNF827, TBR1, BSX, ZNF212, SUDS3, TYMS, CHEK2, CCDC85B, DTYMK, ZMIZ2, BUD23, PPARA, ALX3,
NR2E3, LIN54, ETV3L, EYA4, POU5F2, ZNF8, ASXL2, SS18L1, SOX7, SSBP3, IRX5, ZNF780B, TCIRG1, HOXC9, AK9, CTR9, CNOT9, ZNF235, RCOR1, ERCC3, HDAC6, ZNF624, RORC, SP5, KLF2,
ZNF3, ATXN7L3, MORF4L2, SNAI3, COMMD2, PRKAG2, PBX3, HELT, TWIST2, ZNF337, ZFX, ZNF799, FEZF1, PRDM8, RNF14, CCNL1, ADCY3, TBX10, ZNF551, TADA2B, ARID3A, DHX36, MAPK13, HOXD12, PIAS2,
ZNF835, GUCY2F, RPL39, CPSF7, CASZ1, ZNF180, FOXP2, TARDBP, TFDP2, ZNF44, BHLHA15, SOX21, ZNF304, PARP1, NR1D2, SOX4, SSX7, ZNF763, PCGF5, ZCCHC12, MLX, INSM1, MYF6, RPLP2, CDCA7L,
BRD3, MYRF, GTF3C4, CCAR1, SRSF7, UAP1, SETSIP, TBX22, ZNF195, NR2C2AP, JUND, PAF1, RPRD1B, ZNF547, XRCC5, FIZ1, LRIF1, UPP2, EZH1, TAF9B, ZNF664, FOXH1, MED15, HOXC11, CCNC,
POLR3GL, PHF5A, SBNO2, MBD3L4, PRPS1L1, BRD4, POLE3, ZNF679, ZNF726, ZNF740, YEATS4, ZBTB9, ZNF879, ZNF572, SF1, CMPK2, TCOF1, POLR1A, NCBP1, CTDP1, LMCD1, ZNF43, PHF2, CGAS, VPS9D1,
FOXK2, ZNF787, SERTAD3, DEDD, ZSCAN26, ZNF616, HSF4, GMPPB, ZNF732, KDM3B, ATP1B4, IKZF1, ETV4, THAP7, NME7, DMRTA1, DDI2, ILF2, ATP5ME, BMPR1A, CEBPA, RPS9, MSL3, PPP1R8, SIX3,
HES2, OLIG3, OSR1, CREB3L1, FHIT, TPR, TBX4, RPS14, EEF1A1, ZKSCAN1, NFYB, CAMTA2, KEAP1, RPL24, HMBOX1, HHEX, TCF20, NOTCH3, ELK3, ZNF878, CREB5, PAX9, MXD3, NRBF2, ZFP14,
POM121, RPS19, PRTFDC1, NUP88, SRRT, TEX12, POLR2I, ZNF565, NUP188, ZNF860, IRF4, BIRC2, NUP107, RFX1, ZNF770, LIN9, ZXDA, ZNF506, ZNF559, POLR2D, EAF1, ZNF564, ZNF333, SMAD3, ARHGAP22,
ILF3, ZNF461, ARHGAP35, ZBTB47, ATP5MG, NPAS3, ZNF415, HNRNPUL1, ZSCAN25, CENPU, ZBTB11, LZTS1, ZNF626, SNAPC4, MED11, ZNF317, MSGN1, RFK, NELFA, NPAT, XAB2, ADSS1, ZNF696, UGP2, SCX,
ZNF436, KMT2B, DNTTIP2, ASCC3, POU2AF1, ZNF649, SMARCA5, KCNIP3, ZNF280A, PNN, CTCFL, MIXL1, MYSM1, TFB1M, ELOA, GRHL2, NANOG, ZNF568, TCF25, FOXA3, CNOT8
